Organism: Homo sapiens
Source: Rat Genome Database disease ontology annotations
Evidence codes: IEP expression pattern; IMP mutant phenotype; ISO sequence orthology

Genes annotated directly (3):
- CASP1 (caspase 1): IMP PMID:17303764
- TGFB1 (transforming growth factor beta 1): IEP PMID:17429295
- HMOX1 (heme oxygenase 1): ISO PMID:15057912

Disease: Dilatation, Pathologic
The condition of an anatomical structure's being dilated beyond normal dimensions.
Identifier: DOID:9002254
Synonyms: Ectasia; Pathological Dilatation; Pathological Dilatations; Pathologic Dilatations
Parent terms: is a Anatomical Pathological Conditions
